Organism: Homo sapiens
Source: Harmonizome dataset DisGeNET Gene-Disease Associations
Set type: disease
Association: gene-disease associations curated from genetic association studies
Measurement: genetic association by data aggregation from genome-wide association and other genetic association studies

Genes (17):
OCRL IL17RC COL7A1 LUC7L3 TXN FERMT1 IL17RA SLC46A1 CLEC7A MTMR11 VEGFA TP53 MBTPS2 SLC39A4 IL17F TRAF3IP2 STAT3

Set: Cheilitis
A lip disease characterized by the inflammation of the lips; which may include the perioral skin, the vermilion border and the labial mucosa. (Human Disease Ontology, DOID_1762)
Link: https://www.disgenet.org/browser/0/1/0/C0007971
